Disease: primary ciliary dyskinesia 10
Species: Danio rerio
Database: Alliance of Genome Resources disease annotations
Description: A primary ciliary dyskinesia that is characterized by outer and inner dynein arm absence, chronic otitis media, sinusitis, recurrent pneumonia and variable occurrence of situs inversus and has material basis in homozygous mutation in the KTU gene on chromosome 14q21.
Identifier: DOID:0110612
Synonyms: CILD10; DNAAF2-RELATED CONDITION; primary ciliary dyskinesia 10, with or without situs inversus
Parent terms: is a primary ciliary dyskinesia
Evidence codes: IEA electronic annotation

Associated genes (1):
- dnaaf2 (dynein axonemal assembly factor 2): implicated via orthology, IEA based on DNAAF2 (Hsa), Dnaaf2 (Mmu)
